# PMC9577959-ACEL-21-e13707-s003.xlsx-Up In MA SEN Regardless Of NL-Unnamed 3

Organism: Homo sapiens
Source: Enrichr library Rummagene signatures
Set type: gene sets mined from supplementary tables of open-access papers
Resource: https://rummagene.com/

Labelled up (1089):
MTRES1, DKK3, KIF13B, ORMDL1, HACD3, NDUFB5, GPHRA, ATP6V1H, CLN5, COQ6, NDUFC2-KCTD14, PDCL3, SUMF2, VARS2, COL1A1, MT-CYB, MT-ND4, GOSR2, IDH2, SLC12A4, NAT14, MRPS15, PPIC, PTPRA, SLC35F1,
GGH, CHCHD3, CYB561D2, FDX2, ALDH18A1, TXNIP, PSEN2, TNPO3, TPP1, PARS2, HDHD5, STARD3, PMPCB, DHRS7, DAGLB, HSD17B7, TRMT10C, EPHX1, NDUFA7, SLC67A1, YBEY, PLXNA2, POLG2, SSBP1, HADHB,
MRPS7, ACO2, SLC25A4, ARVCF, PIP4P2, CUL5, DECR1, MECR, PRCP, MRM1, MTRF1, AGPAT3, SNX17, PPIB, HARS2, TRIM14, GUK1, PDHB, TAPBP, RNASET2, DCXR, SLC30A6, PLEKHA5, SLC35A4, ALG2,
ATP5PB, PDK2, ATP5MK, ALDH1B1, RAB9A, COX4I1, HSD17B10, COX6C, LAMP1, HCCS, MMGT1, PCYOX1L, FTL, SURF4, ERP44, CYB5R3, GTPBP6, MGST3, GAP43, LAMTOR2, NCEH1, ABCD3, TMEM179B, MRPL46, PRDX3,
XPOT, FN1, PDIA5, EPB41L5, TFAM, LYPLA1, TRIM28, OMA1, MRPS28, GRN, FUNDC2, NIPSNAP3B, NFS1, FAS, NDUFA9, TEX264, S100A16, CMTM3, NDUFB9, CBR1, ERGIC1, SDC4, RABAC1, TRMT112, AK4P3,
YIF1B, TRPM4, OVCA2, ALDH9A1, TEFM, TRIM21, SCO1, TOR1B, GANAB, CD74, HIBADH, HIGD2B, OCIAD1, VAPB, HEXB, CBR3, ETFA, ALDH6A1, RABGAP1, SLC41A3, SCFD1, COPS5, KYAT3, SCAMP3, RABL3,
ACADS, MRPL23, DLAT, ELMOD2, ATP5IF1, SERPINE1, VTI1A, LMAN2L, ARL8B, PLPP3, DYNC1LI2, EMC10, FLOT2, VKORC1, GALNS, RMND1, ACSL1, DSG1, CS, PTCD3, HYOU1, SPNS1, HSDL2, LPCAT1, SLC38A9,
MTX1, CPOX, FNDC3B, ANXA13, SEL1L, COX7A2L, FUCA1, RPP14, NPC1, SIPA1L1, BPHL, HK1, MT-ATP6, EDIL3, NAGA, FKBP10, IMMT, PC, MFSD11, TAP2, FLAD1, SRPRB, SDF2L1, DNMBP, NANS,
PAM16, GPHN, ABCB6, PLSCR1, SAMM50, ITPA, B4GAT1, STX8, ISOC2, HLA-DRB5, GLB1, LYRM4, ANO10, ECI1, TBCD, LPCAT4, COX5A, LOXL3, HAGH, NNT, NLN, IDE, HLA-DRB4, MRPS25, TMEM126B,
SLC25A26, GFM2, ECHS1, ISCA1, MRPL30, COL3A1, PLD3, ABCC5, TXNRD2, GAA, INPPL1, TIMP2, STX7, PTPRJ, MTCH2, GATB, NDUFAF7, TMEM9B, PRDX5, NDUFS3, ACAA1, COA6, MTRF1L, KYAT1, ACOT9,
SHISA4, SRPK1, AK4, SIAE, CYBRD1, SBDS, NUDT19, NIF3L1, TAMM41, DSC1, HIGD2A, FLRT3, NDUFA6, SLC17A5, KIAA0319L, MRPS23, MTIF3, ECSIT, SERPINH1, AKR1A1, ECH1, ATP5F1D, DLD, MRPL48, LGALS3BP,
CUL1, MRPS11, HIBCH, DUT, LAMB2, COA7, RAP1GDS1, QDPR, CLN3, KTN1, HMGCL, SLC27A1, DNAJC11, TMEM181, TUFM, UQCRB, CPT2, PUS1, TMX3, ACAA2, CNP, ABCF3, GABARAP, SERPINB1, SEMA3C,
AARS2, HSD17B12, YEATS2, ACOT1, PHB2, DMAC2, OSTM1, MIPEP, UBLCP1, FAM162A, CHCHD6, APMAP, MRC2, NIT2, TST, D2HGDH, LONP1, SRI, ENDOG, LAMTOR3, ABCA2, PDP1, TBL2, CTSS, MTIF2,
TOM1L1, NDUFA12, PTDSS1, NDUFV1, TWNK, NDUFB6, DPP7, PITRM1, COL18A1, MTMR10, MRPL14, CZIB, SORT1, RAB6B, SARM1, GTPBP8, MFSD1, GNS, NAGLU, RETSAT, BST1, CCDC22, NDUFS6, IFITM3, AADAT,
MRPS22, ERAP1, CLCN2, LAMTOR4, BCAP31, MCU, ISG15, PREP, PCCA, RPS27L, SNX8, MLEC, UQCR10, APOO, WARS2, HGSNAT, SLC25A25, VPS26B, LTA4H, SIDT2, MMUT, TMEM186, COX7A2, ALDH7A1, METAP1D,
PSMD9, PDK1, POMK, KGD4, ETFB, SLC25A21, GCSH, PLCG1, MICU1, FOXRED1, NDUFS8, BCKDHB, ME2, APPL2, SLC25A11, SARS2, TTC19, TSPO, ACSS1, VDAC2, LMCD1, RIDA, LYPLAL1, PIP4P1, CCDC51,
TUBB2A, TMEM63B, SAE1, FKBP2, DDRGK1, NTMT1, RCC1L, PSAP, MMAA, ECHDC1, RTN4IP1, RNF167, TMEM14EP, SFXN5, ARMC10, HLA-DRB3, TRIM32, COXFA4, VPS13C, CTSZ, DYNLT3, ATPAF2, PNKD, RPUSD3, ITM2B,
LPCAT2, DAD1, GBA1, GRWD1, MPST, DTD1, TRMU, COMMD2, SLK, BCAT2, CRELD1, CUL3, DMAC2L, MRPL10, PLAT, GNG5B, SLC38A7, MICOS10, PCCB, GLIPR2, PLXNA3, NDUFA2, MRPS26, CHID1, UACA,
COASY, MRPL24, AGRN, EARS2, RNF13, MDH2, VPS33A, CANX, NDUFAF5, DNAJA3, GPHRB, TMBIM1, MDK, PLBD2, CTSF, CARD19, MRPL35, TSFM, MVP, CCDC90B, LOXL2, ATP6AP1, MAN2B1, CLPP, NUP88,
RAB11A, SPATA20, ACAD8, ATP6V1E1, MACROD1, PTRH1, ADAM17, PBXIP1, HSDL1, LIPA, NPC2, VPS39, DNASE1L1, ATP6V1C1, UQCRC1, RER1, MAVS, NDUFB10, EXOG, ACAD10, ZNF622, RAE1, THNSL1, SUOX, MCAT,
COQ8B, POFUT1, COX15, NDUFAF1, ALG3, L2HGDH, CHCHD4, CD63, CTSD, ACP6, SFXN3, ECI2, TSPAN31, ATP5MG, RMDN1, LETM1, NDUFAF2, ACOT7, SMDT1, MRPS18A, ASPH, SGPL1, JPT1, OSGEPL1, SLC25A1,
MRPS31, TMEM192, MT-CO1, P4HA1, OGFOD3, ESYT1, STARD3NL, AURKAIP1, ATP5MGL, PAPPA, ALG1, CPS1, SERPINE2, FKRP, PIGK, ALDH3B1, ADAMTSL1, PLD1, AASS, POLG, CISD3, SLC25A44, SNX3, NSUN4, ARL8A,
SYNGR2, ABHD16A, PDPR, SUPV3L1, DGLUCY, IL1RAP, SLC26A11, PPOX, SPCS3, MRPL2, HDHD3, OCIAD2, SDR39U1, CTBS, TM7SF3, STX12, ACSF3, QTRT2, FUCA2, SORBS3, PRAF2, HADHA, PYCR1, MAN2B2, AGK,
MRPS18C, HTRA2, EXD2, NDUFB7, GADD45GIP1, LSAMP, FAT1, SNAP29, HLA-DMB, SLC25A10, TARS2, ALG5, MT-CO2, MRPL58, UNG, CHMP1A, CMC1, TNPO1, TMED1, MRPL9, UQCRQ, STRN3, CYCS, GCDH, TRNT1,
CD68, GSN, CSTB, P4HA2, DTYMK, ATP5MJ, ASAH1, USP10, NAXE, MESD, CYC1, MTFMT, UGGT1, SLC38A1, CNPY2, TOR4A, FDXR, ACOT13, PCYOX1, BOLA3, CTSA, PLA2G15, ACAT1, ALDH4A1, PRR14L,
MRPS33, CTSL, UBXN4, GYG1, ADCY6, SLC35F6, LDAH, BCKDHA, MMAB, SFXN1, SYT11, MFN2, EXTL3, CMSS1, PTPMT1, NDUFAF3, PXDN, UQCRH, PLXNB1, LACTB, GOLGA3, TMEM126A, IARS2, USP5, COQ5,
FECH, VPS26C, PTGR3, P3H3, OXSM, LCLAT1, UBE2O, DHRS4L2, NME6, XPNPEP3, SMURF1, APRT, NTPCR, SEMA3A, LAMP2, ABHD11, PI4K2A, NADK2, TMEM14DP, NUDT4, HLA-DQB2, AGPAT1, GALNT16, BLMH, CYB5R1,
PYCR2, LAMTOR5, CPQ, ATP5PD, IGF2R, MCCC1, NIT1, CAT, RTN4, NHS, MINPP1, ISCA2, LAP3, MRPL42, CSE1L, P3H4, SGSH, CRAT, COPS8, SCAMP4, MRPS12, TMLHE, HLA-DQB1, SLC30A9, IFITM2,
MRPL21, TUSC3, AIFM1, BCS1L, PIP, ENG, SLC38A12, NDUFV2, SPPL2A, NAXD, AFG3L2, FLG2, ETHE1, NDUFS5, CENPF, MGAT4B, MRPS35, TCIRG1, CLCN7, RCN1, SLC12A9, RHOT2, SLC25A20, POGLUT1, TMEM106B,
STT3A, RESF1, TMEM160, TRIT1, PNPT1, HMOX2, ARMCX1, C2CD2, MRPL34, MOGS, CDIPT, NIPSNAP1, RHOQ, NHLRC3, NT5DC3, TMEM59, IKBIP, ATP6V1B2, TRPV2, WDR59, NIPSNAP3A, COX7A2P2, CARS2, SERPINB12, MRPL41,
TIMMDC1, SCO2, RARS2, ATP5F1C, ALG1L2, ARL2, DGUOK, TMEM222, PARP14, MBLAC2, ITGB3, FTH1, THEM6, PDIA3, MT-ND2, NUBPL, PTGES2, GLUD1, FAHD2B, USP9X, WDFY1, DBT, UQCC1, ME3, TMEM14C,
HM13, PMPCA, SPRYD4, PDHX, RETREG3, LRRC47, COX5B, CCDC127, SLC25A46, SURF1, MTG1, LARS2, ETFDH, DNAJC19, USP30, GPX4, PLAA, DNASE2, NDUFS4, ATP6V1D, SEC22B, AGTRAP, REEP5, DHRS4, GNG5,
SLC25A35, MCCC2, SDHB, P3H1, HSPG2, FAHD1, NCSTN, TTYH3, MIA3, TMEM14B, SCAMP1, FXN, ATP5F1A, NDUFC2, WASHC2C, PARK7, DHRS1, DHRS4L1, SDF2, MIMS2, SPARC, MPV17, SDHC, CLCN6, GPX1,
MICOS13, ACADVL, NPC1L1, GUSB, RAB5A, TK2, TXN2, MFSD12, GNPAT, PODXL2, FKBP8, POFUT2, JAGN1, HLA-DRB1, SERPINB6, WASHC2A, ATOX1, GLMP, STK11IP, DLST, CYP20A1, GLA, GHITM, ARSA, SCPEP1,
DPM3, SLC26A6, NUDT16L1, MRPL33, MRPL1, NDUFB3, SEC61B, ATP13A1, UQCC2, ERLIN2, GM2A, RAB5B, MRPS16, CORO1A, OXA1L, TAX1BP1, GLUD2, GGT7, CNTNAP1, HEMK1, SLC25A13, MRPL37, MLYCD, ATP5PO, SUCLA2,
ATP6V1A, OS9, PPT2, DHTKD1, ENDOD1, COX17, HEBP1, NIPSNAP2, SLC25A12, SCARB2, CLUH, ATP6V0D1, UBA6, NBAS, LRPAP1, ALDH3A2, HEXA, HLA-DRA, UQCRC2, SUCLG1, PDF, CTSV, SCCPDH, AK3, RFK,
ADCK1, HOMER3, HSD17B8, NDUFA13, TMTC3, COQ9, HSPBP1, NME4, CNOT12, UMPS, NDUFA11, SPG21, COX20, PI4K2B, PDCD6, PRPSAP1, P4HB, NDUFS1, ARL4C, PRKCSH, VAMP5, TGFBI, PNPO, SELENOO, ADPRS,
SLC25A36, TIMM13, ROMO1, LSS, IVD, CYP27A1, ABHD12, MYDGF, COL13A1, BRI3, REXO2, FIS1, AK2, UQCRHL, VWA8, GSTK1, CNNM2, ASAP1, L1CAM, NT5C, ACADM, SPR, NDUFS2, IDH3G, FARS2,
ARSB, NDUFA8, LPCAT3, EPDR1, ABHD10, SLC25A3, ATP5MC1, MRPL44, LAMTOR1, PCMT1, SUN1, SEC61G, CDK2, NCKIPSD, ACSF2, CKLF, MPDU1, BAX, BCKDK, ACSS3, CTSB, DPM1, SMPD1, ACAD11, MRPL50,
ADH5, ACAD9, VTI1B, RDH11, LETMD1, TOMM70, MRPS14, MTCH1, SETX, PCK2, IDH3A, RANBP6, COX6B1, MRPL18, PARL, ACP2, PGRMC1, MRPL27, CPD, TMEM205, MRPL40, KDSR, HEG1, CASP14, MELTF,
DHX36, MICU2, TIMCC, FAHD2A, MFF, SOD2, ACADSB, CANT1, CRTAP, GPC1, SLC25A24, ATP5MF, SPG7, BNIP3L, PLOD1, SFRP1, ATP6V1G1, DCAKD, COMT, CTSC, CDH13, APOOL, BABAM2, RAB24, CHPF,
OGDH, PGRMC2, SLC15A4, PON2, SEC11A, SLC27A4, ITGB8, H6PD, GFER, NEU1, MBOAT7, RRBP1, TAP1, MRPS24, MRPS34, B4GALT7, TMEM43, BCL2L1, IGF2BP2, SLC49A4, ISCU, ACOT2, IGF1R, CNPY4, LRP1,
SLC25A22, LYPLA2, AZGP1, IDS, EEA1, TTN, ATP6V0C, MANBA, MOXD1, NDUFB4, ACP5, ARL6IP5, CLPB, SLC75A1, STIM1, SSB, PLXNB3, PPT1, PDHA1, MRPS18B, SUCLG2, MRPS21, MRPS6, TMEM184C, GRHPR,
MTX2, ARL10, MRPL47, SHC1, NCLN, NLRX1, SLC9A7, GOT2, TRMT11, HSCB, PLGRKT, AUH, MRPS27, PPA2

Study: PMC9577959
